Organism: Saccharomyces cerevisiae S288C
Source: Alliance of Genome Resources disease annotations
Evidence codes: IEA electronic annotation

Associated genes (1):
- CMD1 (calmodulin): marker via orthology, IEA based on CALM2 (Hsa)

Further genes annotated to more specific terms (80):
- ALD3 (aldehyde dehydrogenase (NAD(+)) ALD3)
- GIP2 (Gip2p)
- MUP1 (Mup1p)
- SHM1 (glycine hydroxymethyltransferase SHM1)
- ARF3 (Arf family GTPase ARF3)
- RAD10 (DNA repair protein RAD10)
- MUP3 (Mup3p)
- SFA1 (bifunctional alcohol dehydrogenase/S-(hydroxymethyl)glutathione dehydrogenase)
- RPD3 (histone deacetylase RPD3)
- RSC2 (Rsc2p)
- ACS1 (acetate--CoA ligase 1)
- HST1 (histone deacetylase HST1)
- CMK1 (calmodulin-dependent protein kinase CMK1)
- TPK1 (cAMP-dependent protein kinase catalytic subunit TPK1)
- JHD2 (histone demethylase)
- ARP4 (Arp4p)
- PKH3 (protein kinase PKH3)
- MCM5 (MCM DNA helicase complex subunit MCM5)
- SEC1 (Sec1p)
- SHM2 (glycine hydroxymethyltransferase SHM2)
- RPL20B (60S ribosomal protein eL20 RPL20B)
- SIR2 (NAD-dependent histone deacetylase SIR2)
- TPK2 (cAMP-dependent protein kinase catalytic subunit TPK2)
- YJU3 (acylglycerol lipase)
- ERG20 (bifunctional (2E,6E)-farnesyl diphosphate synthase/dimethylallyltranstransferase)
- SNF12 (Snf12p)
- FMP30 (N-acetylphosphatidylethanolamine-hydrolyzing phospholipase D)
- CTA1 (catalase A)
- PKH2 (serine/threonine protein kinase PKH2)
- ALD6 (aldehyde dehydrogenase (NADP(+)) ALD6)
- TYE7 (Tye7p)
- ALD5 (aldehyde dehydrogenase (NAD(P)(+)) ALD5)
- SNF2 (SWI/SNF catalytic subunit SNF2)
- COF1 (cofilin)
- ACS2 (acetate--CoA ligase ACS2)
- TOF1 (Tof1p)
- RSC6 (Rsc6p)
- HOS1 (histone deacetylase)
- YRA1 (RNA-binding protein YRA1)
- SOD1 (superoxide dismutase SOD1)
- HMS1 (Hms1p)
- SST2 (GTPase-activating protein SST2)
- CEF1 (Cef1p)
- PIG2 (putative protein phosphatase regulator PIG2)
- ARP7 (Arp7p)
- AMD2 (putative amidase)
- STE11 (mitogen-activated protein kinase kinase kinase STE11)
- HOG1 (mitogen-activated protein kinase HOG1)
- YKU80 (ATP-dependent DNA helicase YKU80)
- FUS3 (mitogen-activated serine/threonine-protein kinase FUS3)
- FMS1 (polyamine oxidase)
- STH1 (RSC chromatin remodeling complex ATPase subunit STH1)
- KEX2 (kexin KEX2)
- DBP2 (DEAD-box ATP-dependent RNA helicase DBP2)
- ACT1 (actin)
- CYC8 (transcription regulator CYC8)
- SER2 (phosphoserine phosphatase)
- SCH9 (serine/threonine protein kinase SCH9)
- CWC21 (U2-type spliceosomal complex subunit CWC21)
- RSC1 (RSC subunit protein RSC1)
- PKH1 (serine/threonine protein kinase PKH1)
- ERG9 (bifunctional farnesyl-diphosphate farnesyltransferase/squalene synthase)
- AVT1 (Avt1p)
- TPK3 (cAMP-dependent protein kinase catalytic subunit TPK3)
- NHP6A (high-mobility group nucleosome-binding protein)
- KIC1 (putative serine/threonine protein kinase KIC1)
- YVC1 (Yvc1p)
- KSS1 (mitogen-activated serine/threonine-protein kinase KSS1)
- ALD2 (aldehyde dehydrogenase (NAD(+)) ALD2)
- CMK2 (calmodulin-dependent protein kinase CMK2)
- GIS1 (histone demethylase GIS1)
- RSC8 (Rsc8p)
- CTT1 (catalase T)
- RPL20A (60S ribosomal protein eL20 RPL20A)
- PKC1 (protein kinase C)
- RPH1 (Rph1p)
- SWI3 (Swi3p)
- ALD4 (aldehyde dehydrogenase (NADP(+)) ALD4)
- ABF2 (DNA-binding protein ABF2)
- BUD2 (GTPase-activating protein BUD2)

Disease: substance abuse
A substance-related disorder that involves a maladaptive pattern of substance use leading to significant impairment in functioning.
Identifier: DOID:302
Synonyms: substance abuses
Parent terms: is a substance-related disorder
Child terms with annotated genes: opioid abuse (3); alcohol use disorder (75); amphetamine abuse (8); cocaine abuse (3); cannabis abuse (1)
